PRDM16 (PR/SET domain 16)
Homo sapiens, ChEA3, Enrichr query co-occurrence library

Content: the 300 genes that most often appear with the factor in gene lists submitted for enrichment analysis

Co-occurring genes (297):
HHAT, PXDN, DLEC1, MECOM, PTPRN2, PTP4A3, NFIA, NAV2, SDK1, CASZ1, NFIB, FGFR2, TNS1, PLPPR3, ANK1, ZFHX3, SORCS2, CELSR1, KIF26B, CHD6, CAMTA1, BACH2, CACNA1A, MEIS2, CELF2,
TNS3, NTRK2, SLIT1, RORA, SOX6, EBF3, EBF1, DDR2, LRIG1, CDH4, FOXP1, SHANK2, EGFR, ZBTB16, RUNX1, CACNA1C, FGFR1, MRTFA, AFF3, SOX9, HOOK2, TENM4, GLI2, AUTS2, NCOA3,
CADM1, LPAR1, NTN1, PTPRD, LTBP1, NCOR2, AURKB, TINAGL1, KCNQ1, TGFBR3, RUNX1T1, MEIS1, IGF1R, PRKCA, PALLD, NTM, KCNMA1, BCL11B, PDE4D, CDH13, SFRP1, MYO10, EGR1, CUX1, ZBTB20,
PLXNA4, COL4A2, GLIS3, LPP, PLXNA2, MSI2, THBS1, NFIX, HIVEP3, SORBS2, AGAP1, SLIT2, ANK3, ABCA1, PRKG1, COL5A1, CDK6, KIT, ESRRG, NCAM1, TNXB, CADPS2, SEMA6D, MCF2L, BCL11A,
SH3PXD2A, SOX5, TEAD1, TCF7L2, FRMD4A, CREB5, CDH23, NPAS3, HOOK1, IGFBP5, TGFB2, NOTCH1, CCND2, FN1, PBX1, PDGFRA, EPHA4, PROX1, CXCL12, MCC, ZEB2, RBFOX1, NAV1, NELL2, BMP7,
THSD4, LIFR, THRB, PAX6, DLGAP2, CBFA2T3, SORBS1, MEGF6, KAZN, COL18A1, SDK2, KALRN, SEMA5A, CNTNAP2, EPAS1, ATP1A2, KIAA1217, PLPP3, PCDHGA5, NRXN1, KIRREL3, MYLK, RPS6KA2, NCKAP5, RGMA,
CGNL1, ABLIM1, NR2F2, TAFA5, FGFR3, BHLHE40, OPCML, GFRA1, GAS7, ZMIZ1, LIMCH1, ITPKB, NFATC1, HDAC4, LEF1, VSIG2, ELMO1, AHNAK, PDE10A, NEDD4L, DST, DPP6, RELN, ANK2, MN1,
PLCB1, ADGRG1, EPHB2, PARD3B, SGK1, NRXN3, PDZD2, BMPR1B, MAGI2, SERPINB8, CNKSR3, TIMP3, PTPRG, PCDH7, HMGA2, ARHGAP26, TIAM1, DAB1, KLF4, TBX3, MPP2, CRIM1, TSPAN18, CSMD1, CHST11,
ADAMTS2, ATP11A, NRP1, KLHL29, BCL2, DAB2IP, FOS, NFASC, ADAM12, STOX2, EPHB1, FAT4, TOX, PTPRM, JAG1, PCDH9, LGALS12, ROBO1, DIP2C, ATXN1, RYR2, HSPG2, RAP1GAP2, PRKCE, MAD1L1,
LAMA2, ERBB4, CACHD1, KIF26A, PLCE1, GLI3, GRID1, CTNND2, MLF2, SHROOM3, GALNTL6, CAMK1D, MAPT, ID4, EFNA5, NR4A2, COL4A1, THBS2, SORL1, ABTB3, PRKCZ, SMIM29, FOXN3, TRPS1, ALPL,
PLEKHA6, SMAD6, PLEKHG1, GATA6, TMTC1, DMD, SYNE1, ESR1, TENM2, SMOC2, NIBAN1, IRS2, PMEPA1, FANCA, CDKN1A, ITGA6, GRIK3, CCN1, RASA3, EYA2, PDE4B, TRAF3, NEBL, PARD3, CORO2B,
COL1A1, METAP2, PRRX1, PKNOX2, ARID1B, GSE1, CHN2, DPYSL2, ZFPM2, PLEC, CDKN1C, ETS1, UNC5B, DACH1, PDGFRB, PRKCSH, PTPRU, PTPRF, DNMT3A, CACNA1H, SVIL, PREX2
